# glutaminyl-tRNAGln biosynthesis via transamidation

Organism: Schizosaccharomyces pombe
Source: Gene Ontology annotations
Aspect: biological process
Evidence codes: IBA biological aspect of ancestor; IEA electronic annotation

A tRNA aminoacylation process in which glutaminyl-tRNAGln is formed by a tRNA-dependent two-step pathway. In the first step a non-discriminating glutamyl-tRNAGlx synthetase generates the misacylated L-glutamyl-tRNAGln species, and in the second step it is amidated to the correctly charged L-glutaminyl-tRNAGln by a glutamyl-tRNAGln amidotransferase.

Genes annotated directly (2):
- gta1 (glutamyl-tRNA amidotransferase alpha subunit): involved in, IBA; IEA
- gta2 (glutamyl-tRNA amidotransferase beta subunit Gta2): involved in, IBA; IEA

Identifier: GO:0070681
Parent terms: is a tRNA aminoacylation
